ovary (part 1 of 7)
Mus musculus, Alliance of Genome Resources curated wild-type expression

Identifier: EMAPA:17962
Parent terms: is a gonad; is a organ; part of female reproductive system
Child terms with annotated genes: surface epithelium of ovary (41); germ cell of ovary (1714); rete ovarii of ovary (9); mesenchymal stroma of ovary (133); developing vasculature of ovary (21); vasculature of ovary (4); corpus luteum (54); tunica albuginea of ovary (3); ovigerous cord (1649); ovary follicle (278); ovary theca (36); ovary cortex (3); ovary medulla (1)
Aspect: anatomical structure
Further genes annotated only to more specific terms: 812

Genes expressed here (4002):
- Dido1: (TS23, RNA in situ)
- Ctsd (cathepsin D): (TS23, RNA in situ)
- Ifnar2: (TS28, northern) PMID:11154225; (TS22, RNA in situ) PMID:12466854
- Celsr2: (TS28, RT-PCR)
- Adam23: (TS28, RT-PCR) PMID:24589776; (TS28, knock-in reporter) PMID:24194600
- Nfatc3: (TS23, RNA in situ)
- Oxtr: (TS28, knock-in reporter) PMID:24194600
- Smc5: (TS23, RT-PCR) PMID:20339383; (TS28, RT-PCR) PMID:20339383
- Atf4: (TS23, RNA in situ)
- Fbp1: (TS21, RNA in situ)
- Trim16: (TS23, RNA in situ)
- Tada1: (TS28, knock-in reporter) PMID:24194600
- Exosc8: (TS28, RT-PCR) PMID:37940010; (TS28, knock-in reporter) PMID:24194600
- Med13: (TS28, northern) PMID:12093747
- Traf7: (TS23, RNA in situ)
- Rab11fip3: (TS28, RT-PCR) PMID:17089410
- Map1lc3b: (TS22, RT-PCR) PMID:31059511
- Klf9: (TS23, RNA in situ); (TS28, knock-in reporter) PMID:24194600
- Gdf1: (TS28, northern) PMID:2034669
- Hey1: (TS28, northern) PMID:10860664
- Thsd1: (TS28, knock-in reporter) PMID:24194600
- Phf14: (TS28, northern) PMID:22730381; (TS23, RNA in situ)
- Magel2 (MAGE family member L2): (TS26, RT-PCR); (TS28, RT-PCR); 1 more
- Ptk2: (TS22, RT-PCR) PMID:20737507; (TS28, RT-PCR); 7 more
- Pml: (TS23, RNA in situ); (TS28, RT-PCR)
- Pof1b: (TS21, RT-PCR) PMID:17123869; (TS24, RT-PCR) PMID:17123869; 1 more
- Sgpl1: (TS28, knock-in reporter) PMID:24194600
- Ptgs1: (TS28, northern) PMID:9751758
- Vsig1: (TS28, RT-PCR) PMID:25725066
- Onecut1: (TS23, RNA in situ)
- Sub1: (TS23, RNA in situ)
- L3mbtl1: (TS23, RNA in situ)
- Zfp36l1: (TS23, RNA in situ); (TS28, RT-PCR)
- Rbbp4: (TS28, RNase protection) PMID:7503932
- Star: (TS20, RT-PCR) PMID:15533830; (TS22, RT-PCR) PMID:15533830; 7 more
- Cd8b1: (TS28, RT-PCR)
- Ciao1: (TS23, RNA in situ)
- Dgcr2: (TS28, RT-PCR)
- Spint1: (TS28, RT-PCR) PMID:20152175
- Runx1: (TS24, knock-in reporter) PMID:11731260; (TS28, nuclease S1) PMID:11483356; 3 more
- Adam32: (TS28, knock-in reporter) PMID:24194600
- Ccr1l1: (TS28, RT-PCR)
- Glrp1: (TS28, RT-PCR)
- Lyar: (TS28, RT-PCR) PMID:20339383; (TS23, RT-PCR) PMID:20339383
- Dcun1d4: (TS23, RNA in situ)
- Sox10: (TS21, RT-PCR) PMID:28118982; (TS21, RT-PCR) PMID:25725066; 2 more
- Gfod2: (TS28, knock-in reporter) PMID:24194600
- Slx9: (TS22, RNA in situ) PMID:12466854; (TS28, RT-PCR) PMID:12466854
- Exosc3: (TS28, RT-PCR) PMID:37940010
- Cyp19a1: (TS24, RT-PCR) PMID:7958412; (TS28, RT-PCR) PMID:9630396; 7 more
- Mrpl22: (TS28, RT-PCR) PMID:32376682
- Mmp17: (TS28, RT-PCR); (TS28, knock-in reporter)
- Vrk2: (TS28, RT-PCR) PMID:12417526
- Gkap1: (TS28, knock-in reporter) PMID:24194600
- Rad23b: (TS20, RNA in situ)
- 2610305J24Rik: (TS20, RNA in situ)
- Flii (flightless I actin binding protein): (TS23, RNA in situ)
- Nap1l1: (TS28, RT-PCR) PMID:24648372
- Dcaf12l1: (TS24, RNA in situ)
- Foxl2os (forkhead box L2, opposite strand): (TS24, RNA in situ)
- Snapc4: (TS23, RNA in situ)
- Vezt (vezatin, adherens junctions transmembrane protein): (TS28, knock-in reporter) PMID:24194600
- Rpgrip1l: (TS23, RT-PCR) PMID:20969841; (TS20, RT-PCR) PMID:20969841; 1 more
- Prdm9: (TS21, RNA in situ) PMID:16292313; (TS23, RT-PCR) PMID:16292313; 3 more
- Shroom4: (TS28, RT-PCR) PMID:16249884
- Nemf: (TS28, knock-in reporter) PMID:24194600
- Chek2: (TS28, knock-in reporter) PMID:24194600
- Nefh (neurofilament, heavy polypeptide): (TS28, knock-in reporter) PMID:24194600; (TS28, RT-PCR)
- Kpna6: (TS22, western) PMID:26399853; (TS20, western) PMID:26399853; 1 more
- Tbl1x: (TS23, RNA in situ)
- Taf9: (TS23, RNA in situ)
- Prokr2: (TS28, RT-PCR) PMID:12617826; (TS28, RT-PCR) PMID:12746324; 7 more
- Uty: (TS23, RNA in situ)
- Ifng: (TS28, knock-in reporter) PMID:24194600
- Mir135a-2: (TS21, RT-PCR) PMID:23946534
- Spi1: (TS28, knock-in reporter) PMID:24194600; (TS23, RNA in situ)
- Eaf2: (TS28, northern) PMID:14517999
- Acta2: (TS28, immunohistochemistry) PMID:11121372; (TS28, immunohistochemistry) PMID:25725066
- Gcdh: (TS28, RT-PCR)
- Gtf2e1: (TS23, RNA in situ)
- Fgfr2: (TS28, northern) PMID:8382556; (TS22, RT-PCR) PMID:15533830; 5 more
- Slc39a5: (TS28, knock-in reporter) PMID:24194600
- Zfr: (TS23, RNA in situ)
- Fgd5: (TS28, RT-PCR) PMID:22328776; (TS23, RNA in situ)
- Tgfbr1: (TS23, RNA in situ); (TS28, knock-in reporter); 2 more
- Ninj1: (TS23, RNA in situ)
- Ippk: (TS28, knock-in reporter) PMID:24194600
- Rnmt: (TS28, knock-in reporter) PMID:24194600
- 1110002E22Rik: (TS21, RNA in situ)
- Ahnak (AHNAK nucleoprotein): (TS23, RNA in situ); (TS28, knock-in reporter) PMID:24194600
- Spry4: (TS21, RT-PCR) PMID:19864314; (TS20, RT-PCR) PMID:19864314; 1 more
- Cbx4: (TS28, knock-in reporter) PMID:24194600
- Myo3b: (TS28, knock-in reporter) PMID:24194600
- Tcea1: (TS23, RNA in situ)
- Lsm14a: (TS27, immunohistochemistry) PMID:17189423; (TS27, western) PMID:17189423; 3 more
- Axin2: (TS21, RT-PCR) PMID:34301885; (TS23, RNA in situ); 3 more
- Eaf1: (TS28, knock-in reporter) PMID:24194600
- Prkd1: (TS28, RT-PCR); (TS28, RT-PCR) PMID:10882525
- Adgrf5: (TS28, RT-PCR) PMID:22837050; (TS28, RT-PCR) PMID:23590306
- Tmem161b: (TS28, knock-in reporter) PMID:24194600
- 1700003F12Rik: (TS28, knock-in reporter) PMID:24194600
- Eef1a1: (TS28, RT-PCR); (TS21, RNA in situ) PMID:14595844
- Klf3: (TS28, RT-PCR); (TS23, RNA in situ)
- Capn5: (TS28, RT-PCR)
- Slc75a1: (TS28, knock-in reporter) PMID:24194600
- Sco2: (TS28, northern) PMID:20864674
- Foxk2: (TS23, RNA in situ)
- Fst: (TS21, RNA in situ) PMID:12617826; (TS21, RNA in situ) PMID:21084449; 33 more
- Dnmt1: (TS28, RT-PCR) PMID:15634679; (TS28, RT-PCR) PMID:9449671; 4 more
- Pou2af1: (TS28, RT-PCR)
- Foxm1: (TS28, RT-PCR) PMID:38338955; (TS23, RNA in situ)
- Trim27: (TS23, RNA in situ)
- Ndufv3: (TS22, RNA in situ) PMID:12466854; (TS28, RT-PCR) PMID:12466854
- Hif1an: (TS28, western) PMID:20399150
- Glrx3: (TS28, knock-in reporter) PMID:24194600
- Mcrs1: (TS23, RNA in situ); (TS28, knock-in reporter) PMID:24194600
- Gsto1: (TS23, RNA in situ)
- Slc34a1: (TS28, RT-PCR)
- Col6a3: (TS20, RNA in situ)
- Gsc2: (TS23, RNA in situ); (TS28, RT-PCR) PMID:9598346
- Kdm4c: (TS23, RNA in situ)
- Cbfa2t3: (TS23, RNA in situ)
- Rfx1: (TS23, RNA in situ)
- Nbea: (TS27, RT-PCR) PMID:38310234; (TS21, RT-PCR) PMID:38310234; 3 more
- Zbtb18: (TS23, RNA in situ)
- Hormad2: (TS23, western) PMID:23039116; (TS23, RT-PCR) PMID:23039116; 1 more
- B230117O15Rik: (TS20, RNA in situ)
- Sall4: (TS28, RT-PCR) PMID:19476507; (TS28, northern) PMID:12826753
- Acsl5: (TS28, knock-in reporter) PMID:24194600
- Gal: (TS28, RT-PCR); (TS28, knock-in reporter) PMID:24194600
- Pax2: (TS28, RNase protection) PMID:8517925
- Cbr1: (TS22, RNA in situ) PMID:12466854; (TS28, RT-PCR) PMID:12466854
- Asxl3: (TS27, RT-PCR) PMID:38310234; (TS21, RT-PCR) PMID:38310234; 2 more
- Rbm26: (TS23, RNA in situ); (TS23, RT-PCR) PMID:20339383; 2 more
- Pebp1: (TS21, RNA in situ) PMID:14595844
- Heg1: (TS28, knock-in reporter) PMID:24194600
- Zfp653: (TS23, RNA in situ)
- Zfp825: (TS23, RNA in situ)
- Exosc1: (TS28, RT-PCR); (TS28, RT-PCR) PMID:37940010; 1 more
- Igf2: (TS22, RT-PCR) PMID:20168089; (TS28, RT-PCR)
- D11Pas77: (TS28, RT-PCR) PMID:12383505
- Prlr (prolactin receptor): (TS25, RT-PCR) PMID:38310234; (TS23, RT-PCR) PMID:38310234; 1 more
- Stab2: (TS23, RNA in situ)
- Bambi: (TS23, RNA in situ); (TS28, knock-in reporter) PMID:24194600
- Gria2: (TS28, RT-PCR)
- Mrpl44: (TS28, RT-PCR) PMID:32376682
- Cnot2 (CCR4-NOT transcription complex, subunit 2): (TS23, RNA in situ); (TS28, western) PMID:21741365
- Btbd7: (TS23, RNA in situ)
- Prickle3 (prickle planar cell polarity protein 3): (TS23, RNA in situ)
- Csgalnact1: (TS21, RT-PCR) PMID:19864314; (TS20, RT-PCR) PMID:19864314
- Cpb1: (TS28, knock-in reporter) PMID:24194600
- Plppr4: (TS21, RNA in situ)
- H2bc4: (TS28, RT-PCR) PMID:12466854
- Usf3: (TS28, knock-in reporter) PMID:24194600
- Kat2a: (TS28, northern) PMID:9742083; (TS23, RNA in situ); 1 more
- Mei1: (TS20, RT-PCR) PMID:30388401; (TS25, RT-PCR) PMID:14668445; 4 more
- Tcf19: (TS23, RNA in situ)
- E2f3: (TS28, RT-PCR) PMID:24982181
- Usp25 (ubiquitin specific peptidase 25): (TS28, RT-PCR) PMID:12466854
- Far2: (TS28, knock-in reporter) PMID:24194600
- Tmem138: (TS28, knock-in reporter) PMID:24194600
- Flot2: (TS28, RT-PCR)
- Nlrp4b: (TS20, RT-PCR) PMID:17567914; (TS27, RT-PCR) PMID:17567914; 2 more
- Zfp991: (TS23, RNA in situ)
- Rsph9: (TS28, knock-in reporter) PMID:24194600
- Ccdc28a: (TS28, knock-in reporter) PMID:24194600
- Smarca2: (TS23, RNA in situ)
- mt-Nd3: (TS28, RT-PCR)
- Fam13b: (TS28, knock-in reporter) PMID:24194600
- Pttg1ip: (TS22, RNA in situ) PMID:12466854; (TS28, RT-PCR) PMID:12466854
- Nfix: (TS23, RNA in situ)
- Dnaja4: (TS28, knock-in reporter) PMID:24194600
- Nherf1: (TS23, RNA in situ)
- Hoxc8: (TS28, northern) PMID:1353983; (TS28, RT-PCR)
- Dcc: (TS28, RT-PCR) PMID:8570174
- Nr2c1: (TS23, RNA in situ)
- Klhl26 (kelch-like 26): (TS23, RNA in situ)
- Fgfbp1: (TS28, northern) PMID:9178765
- Per2: (TS23, RNA in situ)
- Stab1: (TS23, RNA in situ)
- D11Pas30: (TS28, RT-PCR) PMID:12383505
- Hmgn2: (TS23, RNA in situ)
- Eif2b3: (TS28, knock-in reporter) PMID:24194600
- Cnbp (cellular nucleic acid binding protein): (TS28, RT-PCR); (TS20, RNA in situ); 2 more
- Usp22: (TS28, RNA in situ) PMID:16378762; (TS28, northern) PMID:16378762; 1 more
- Lta4h: (TS28, knock-in reporter) PMID:24194600
- Niban1: (TS21, RNA in situ)
- Cd27: (TS28, RT-PCR)
- H3c2: (TS28, RT-PCR) PMID:26159997
- Gsx2: (TS23, RNA in situ)
- Arhgef10: (TS28, knock-in reporter) PMID:24194600
- Hsph1: (TS28, RT-PCR)
- Sfxn1: (TS28, knock-in reporter) PMID:24194600
- Fzd9: (TS28, RT-PCR) PMID:18351675; (TS27, RT-PCR) PMID:18351675
- Cpeb1: (TS21, RNA in situ)
- Mir344b: (TS28, RT-PCR) PMID:27034842
- Ripply3: (TS22, RNA in situ) PMID:12466854
- Ankib1: (TS28, knock-in reporter) PMID:24194600
- Trak2: (TS23, RNA in situ)
- Msi1: (TS28, northern) PMID:8660864
- Rpsa: (TS23, RNA in situ); (TS28, RT-PCR)
- H2-Q2: (TS28, RT-PCR) PMID:18416856
- Etv3: (TS23, RNA in situ)
- Wnt1: (TS23, RT-PCR) PMID:17055474; (TS27, RT-PCR) PMID:17055474; 5 more
- Chchd2: (TS21, RNA in situ) PMID:14595844
- Rptor: (TS28, knock-in reporter) PMID:24194600
- Mmp10: (TS20, western) PMID:11869290
- Rps6kb1 (ribosomal protein S6 kinase B1): (TS23, RNA in situ)
- Zbtb20: (TS23, RNA in situ)
- Sox13: (TS28, northern) PMID:9524265
- Brd7: (TS23, RNA in situ)
- Spp1 (secreted phosphoprotein 1): (TS28, knock-in reporter) PMID:24194600; (TS20, RT-PCR) PMID:16844427; 1 more
- Ikzf3: (TS23, RNA in situ); (TS28, knock-in reporter) PMID:24194600
- Prc1: (TS20, RNA in situ)
- Klhdc2: (TS28, knock-in reporter) PMID:24194600
- Cmtr1 (cap methyltransferase 1): (TS28, RT-PCR) PMID:40902840
- Igfbp3: (TS23, RT-PCR) PMID:35084365; (TS28, northern) PMID:7529732
- Gli3: (TS24, RT-PCR) PMID:16958114; (TS22, RT-PCR) PMID:16958114
- Jam2: (TS28, RT-PCR) PMID:12466854; (TS28, knock-in reporter) PMID:24194600
- Rbm39: (TS21, RNA in situ)
- Smndc1: (TS23, RNA in situ)
- Adamts5: (TS20, RNA in situ); (TS28, knock-in reporter)
- Nfe2l1: (TS23, RNA in situ)
- Rreb1: (TS23, RNA in situ)
- Mcidas: (TS28, RT-PCR) PMID:26882546
- Irs1: (TS28, RT-PCR)
- Gtf2i: (TS28, RT-PCR) PMID:19111598
- Sorl1: (TS28, knock-in reporter) PMID:24194600
- C1qb (complement component 1, q subcomponent, beta polypeptide): (TS28, knock-in reporter) PMID:24194600
- Hlx: (TS28, RNase protection) PMID:1672660
- Pkd2l2: (TS28, knock-in reporter) PMID:24194600
- Kat8: (TS23, RNA in situ) PMID:17517537; (TS28, northern) PMID:17517537
- Adgre4: (TS28, knock-in reporter) PMID:24194600
- Zfp60 (zinc finger protein 60): (TS23, RNA in situ); (TS28, knock-in reporter) PMID:24194600
- Ca2: (TS23, RNA in situ)
- Rbbp5: (TS23, RNA in situ)
- Znrf1: (TS23, RNA in situ)
- Zfp341: (TS23, RNA in situ)
- Tcf4: (TS23, RNA in situ)
- Tsc22d4: (TS23, RNA in situ)
- Lgals7: (TS22, RNA in situ) PMID:10410902; (TS20, RNA in situ) PMID:10410902
- Cacng4: (TS28, RT-PCR)
- Jak1: (TS28, RT-PCR); (TS25, RT-PCR) PMID:29242197; 3 more
- Numb: (TS23, RNA in situ)
- Rft1: (TS28, knock-in reporter) PMID:24194600
- Mir31: (TS28, RT-PCR) PMID:17597072
- Cd99: (TS28, northern) PMID:15978751
- Mtdh: (TS23, RNA in situ)
- Vps4a: (TS28, knock-in reporter) PMID:24194600
- Ntf5 (neurotrophin 5): (TS24, RT-PCR) PMID:14507777; (TS24, RT-PCR) PMID:20175187; 6 more
- Cdan1: (TS28, knock-in reporter) PMID:24194600
- Ksr1: (TS28, RT-PCR) PMID:12133899; (TS28, western) PMID:12133899
- Nr1d2: (TS23, RNA in situ)
- Mmp8: (TS28, RT-PCR) PMID:9727011; (TS28, northern) PMID:9727011; 1 more
- Pdgfrb: (TS28, knock-in reporter) PMID:24194600
- Grik3 (glutamate receptor, ionotropic, kainate 3): (TS20, RT-PCR) PMID:22844512; (TS21, RT-PCR) PMID:22844512
- Nudt14: (TS28, knock-in reporter) PMID:24194600
- Foxg1 (forkhead box G1): (TS28, RT-PCR) PMID:24982181
- Itgb5: (TS28, RT-PCR)
- Emg1: (TS28, knock-in reporter) PMID:24194600
- Synm: (TS28, knock-in reporter) PMID:24194600
- Irf8: (TS28, knock-in reporter) PMID:24194600
- Sstr3: (TS28, RT-PCR)
- Hddc3: (TS28, knock-in reporter) PMID:24194600
- Foxo1: (TS28, knock-in reporter) PMID:24194600; (TS28, northern) PMID:10880363
- Ptch2: (TS28, RT-PCR); (TS28, knock-in reporter); 2 more
- Phf19: (TS23, RNA in situ)
- Vopp1: (TS28, knock-in reporter) PMID:24194600
- Dnaaf2: (TS28, RT-PCR) PMID:31107948
- Ldlr: (TS27, RT-PCR) PMID:18351675; (TS28, RT-PCR) PMID:18351675; 1 more
- Gmeb1: (TS23, RNA in situ)
- Rab11a: (TS28, knock-in reporter) PMID:24194600
- Timp4: (TS28, RT-PCR) PMID:11988080; (TS28, northern) PMID:12151094; 1 more
- Aebp2: (TS23, RNA in situ)
- Gnas (GNAS complex locus): (TS21, RNA in situ) PMID:14595844
- Srebf2: (TS23, RNA in situ)
- Men1: (TS28, northern) PMID:9824159; (TS28, RNA in situ) PMID:9824159
- Tsc22d3: (TS23, RNA in situ)
- Khdrbs1: (TS28, RT-PCR) PMID:18321792
- Cyp2u1: (TS28, knock-in reporter) PMID:24194600
- Mex3b (mex3 RNA binding family member B): (TS28, knock-in reporter) PMID:24194600
- Rab6b: (TS28, western) PMID:20360680
- Sharpin: (TS23, RNA in situ)
- Zfp51: (TS23, RNA in situ)
- Rexo4: (TS28, knock-in reporter) PMID:24194600
- Tmem45a: (TS21, RNA in situ)
- Zzef1: (TS28, knock-in reporter) PMID:24194600
- Ptger3: (TS28, RT-PCR)
- Rmst: (TS28, northern) PMID:20062813
- Gtf2f2: (TS23, RNA in situ); (TS20, RNA in situ)
- Col12a1: (TS20, RT-PCR) PMID:19864314; (TS21, RT-PCR) PMID:19864314
- Spmap2: (TS28, knock-in reporter) PMID:24194600
- Tead2: (TS28, northern) PMID:11024178; (TS21, RT-PCR) PMID:28118982; 1 more
- Dpep3: (TS28, RT-PCR) PMID:20339383; (TS23, RT-PCR) PMID:20339383
- Lrp6 (low density lipoprotein receptor-related protein 6): (TS28, RT-PCR) PMID:18351675; (TS28, RT-PCR) PMID:15265030; 1 more
- Gpr20: (TS28, knock-in reporter) PMID:24194600
- Hdlbp: (TS21, RNA in situ)
- Foxj1: (TS28, RT-PCR) PMID:26882546; (TS28, RT-PCR) PMID:32376681
- Bmp8a: (TS28, RT-PCR)
- Erf: (TS23, RNA in situ); (TS28, knock-in reporter) PMID:24194600
- Kat7: (TS23, RNA in situ)
- Lipg: (TS28, RT-PCR) PMID:15576837
- Tyro3: (TS28, RNase protection) PMID:7857657
- Tcn2: (TS21, RNA in situ)
- Zc3h6: (TS23, RNA in situ)
- Sqle: (TS28, RT-PCR)
- Junb: (TS28, knock-in reporter) PMID:24194600
- Col13a1: (TS20, RNA in situ)
- Gpr3: (TS28, RT-PCR)
- Smarcb1: (TS23, RNA in situ)
- Adcy3: (TS28, RT-PCR)
- Pitx3: (TS28, knock-in reporter) PMID:24194600
- Prpf6: (TS28, knock-in reporter) PMID:24194600
- Gnao1: (TS23, RNA in situ)
- Lats2: (TS28, knock-in reporter); (TS28, RT-PCR)
- Rtl6: (TS27, RT-PCR) PMID:36162816; (TS28, RT-PCR) PMID:36162816; 1 more
- Slc6a9: (TS28, RT-PCR)
- Zkscan17: (TS23, RNA in situ)
- Hoxa7: (TS28, RT-PCR)
- Fscn1 (fascin actin-bundling protein 1): (TS22, RNA in situ) PMID:11044607
- Ypel3: (TS28, knock-in reporter) PMID:24194600
- Zfp979 (zinc finger protein 979): (TS28, RT-PCR) PMID:24803651
- Snai1: (TS23, RNA in situ); (TS28, western) PMID:25092544
- Pip: (TS28, RT-PCR) PMID:12890565
- Nid1: (TS28, RT-PCR)
- Nap1l5: (TS22, RT-PCR) PMID:20168089
- Dmrtc1a: (TS21, RT-PCR) PMID:16488114
- Cacna1d: (TS23, RNA in situ)
- Tesc: (TS24, RT-PCR) PMID:19345287
- Laptm4a: (TS28, RT-PCR)
- Il33: (TS28, knock-in reporter) PMID:24194600
- Cul3: (TS28, western) PMID:10500095
- 5430410E06Rik: (TS21, RT-PCR) PMID:22844512; (TS20, RT-PCR) PMID:22844512
- Ranbp2: (TS28, knock-in reporter) PMID:24194600
- Gad2: (TS28, RT-PCR)
- Mir126a: (TS21, RT-PCR) PMID:20933514; (TS21, RT-PCR) PMID:23946534; 1 more
- Wnt6: (TS28, RT-PCR) PMID:18351675; (TS28, RT-PCR) PMID:17055474; 4 more
- Jak3: (TS27, immunohistochemistry) PMID:29242197; (TS26, western) PMID:29242197; 7 more
- Psenen: (TS23, RNA in situ)
- Tmt1b (thiol methyltransferase 1B): (TS28, knock-in reporter) PMID:24194600
- Crhr2: (TS28, RT-PCR) PMID:15514029
- Vil1: (TS28, RT-PCR)
- Tbpl2: (TS26, RT-PCR) PMID:16412700; (TS27, RT-PCR) PMID:16412700; 2 more
- Gpr84: (TS28, knock-in reporter) PMID:24194600
- Stx3: (TS28, knock-in reporter) PMID:24194600
- Cldn12: (TS28, knock-in reporter) PMID:24194600; (TS21, immunohistochemistry) PMID:28760667
- Bace2 (beta-site APP-cleaving enzyme 2): (TS28, RT-PCR) PMID:12466854; (TS20, RT-PCR) PMID:22844512; 1 more
- Pcdh9: (TS28, knock-in reporter) PMID:24194600
- Itpr1: (TS23, RNA in situ)
- Zfp566: (TS23, RNA in situ)
- Hipk4: (TS28, knock-in reporter) PMID:24194600
- Sox4os: (TS28, RT-PCR) PMID:26802803
- Cenpu (centromere protein U): (TS28, western) PMID:15116101; (TS28, RNA in situ) PMID:23724000
- Zdhhc23: (TS28, knock-in reporter) PMID:24194600
- Hars1 (histidyl-tRNA synthetase 1): (TS28, RT-PCR)
- Ggnbp2: (TS26, RT-PCR) PMID:8842733
- Hsf2: (TS28, RT-PCR) PMID:21690297
- Baiap2: (TS28, knock-in reporter) PMID:24194600
- Foxh1: (TS23, RNA in situ)
- Fndc4: (TS28, knock-in reporter) PMID:24194600
- Syne1 (spectrin repeat containing, nuclear envelope 1): (TS28, RT-PCR) PMID:22826121; (TS26, RT-PCR) PMID:22826121
- Hibadh (3-hydroxyisobutyrate dehydrogenase): (TS28, knock-in reporter) PMID:24194600
- Bach1: (TS28, knock-in reporter) PMID:24194600; (TS28, RT-PCR) PMID:12466854
- H2-Q4 (histocompatibility 2, Q region locus 4): (TS28, RT-PCR) PMID:18416856
- Rangap1: (TS28, northern) PMID:8314081
- Zfp57: (TS28, northern) PMID:18854139
- Catsperz: (TS28, knock-in reporter) PMID:24194600
- Cox7c (cytochrome c oxidase subunit 7C): (TS28, knock-in reporter) PMID:24194600
- Nodal: (TS23, RT-PCR) PMID:23034635; (TS20, RT-PCR) PMID:22396454; 5 more
- Rer1: (TS28, knock-in reporter) PMID:24194600
- Myh11: (TS28, RT-PCR); (TS20, RNA in situ); 2 more
- Pls1: (TS28, immunohistochemistry) PMID:2686960
- Ctnna1 (catenin alpha 1): (TS28, immunohistochemistry) PMID:8821035
- Socs1: (TS28, knock-in reporter) PMID:24194600
- Rassf8: (TS23, RNA in situ); (TS28, knock-in reporter) PMID:24194600
- Tshz1 (teashirt zinc finger family member 1): (TS23, RNA in situ)
- Tmcc3: (TS21, RNA in situ)
- Eea1: (TS23, RNA in situ)
- Ring1: (TS23, RNA in situ)
- Obox3: (TS28, RT-PCR) PMID:12204267; (TS28, RNA in situ) PMID:12204267
- Fzd8: (TS27, RT-PCR) PMID:18351675; (TS28, RT-PCR); 3 more
- Mkrn2: (TS23, RNA in situ)
- Ift88: (TS28, knock-in reporter) PMID:24194600
- Crlf3: (TS23, RNA in situ)
- C4b: (TS21, RNA in situ)
- Ybx2: (TS28, northern) PMID:11566752
- Pgam1: (TS20, RNA in situ)
- Cenph: (TS28, RT-PCR) PMID:10488063
- Tmem50b: (TS28, RT-PCR) PMID:12466854
- Parg: (TS28, knock-in reporter) PMID:24194600
- Ggn (gametogenetin): (TS28, RT-PCR) PMID:23451117
- Cul4a (cullin 4A): (TS28, knock-in reporter) PMID:24194600
- Elob: (TS21, RNA in situ)
- Cavin1: (TS23, RNA in situ)
- Dppa5a: (TS21, western) PMID:16166252; (TS20, RNA in situ) PMID:16166252; 7 more
- Satb1: (TS23, RNA in situ); (TS28, knock-in reporter) PMID:24194600; 1 more
- Myo1h: (TS28, knock-in reporter) PMID:24194600
- Avpr1b: (TS28, RT-PCR)
- Mettl16: (TS28, knock-in reporter) PMID:24194600
- Mns1: (TS28, RT-PCR)
- Thsd7a: (TS28, knock-in reporter) PMID:24194600
- Krt8 (keratin 8): (TS26, RT-PCR) PMID:9810706; (TS28, immunohistochemistry) PMID:9810706; 2 more
- Zfp606 (zinc finger protein 606): (TS23, RNA in situ)
- D630039A03Rik: (TS21, RT-PCR) PMID:22844512; (TS20, RT-PCR) PMID:22844512
- Traf2: (TS23, RNA in situ)
- Tnfrsf12a (tumor necrosis factor receptor superfamily, member 12a): (TS28, northern) PMID:10551889
- Sall2: (TS28, northern) PMID:10602995
- Ntrk3: (TS21, RNA in situ)
- Slc7a1: (TS28, RT-PCR) PMID:9334265
- Spef1: (TS28, knock-in reporter) PMID:24194600
- Smarcc1: (TS23, RNA in situ)
- H2-K1: (TS28, RT-PCR) PMID:18416856
- Ankrd17: (TS28, RT-PCR) PMID:17431699
- Efna1: (TS21, RNA in situ)
- Ctdspl2: (TS28, knock-in reporter) PMID:24194600
- Kmt2b: (TS28, RT-PCR) PMID:24982181
- Cfap410: (TS22, RNA in situ) PMID:12466854; (TS23, RNA in situ); 1 more
- Ppp2r1b: (TS23, RNA in situ)
- Rprd1b: (TS28, western) PMID:22264791
- Jak2: (TS26, western) PMID:29242197; (TS25, RT-PCR) PMID:29242197; 7 more
- Tex19.1: (TS26, RT-PCR) PMID:18096721; (TS28, RT-PCR) PMID:18096721; 11 more
- Hap1 (huntingtin-associated protein 1): (TS28, northern) PMID:10713390
- Stk10: (TS28, northern) PMID:8956278
- Mir134 (microRNA 134): (TS23, RT-PCR) PMID:38310234; (TS25, RT-PCR) PMID:38310234
- Akap7: (TS28, knock-in reporter) PMID:24194600
- Smoc2: (TS20, RT-PCR) PMID:19842175; (TS28, knock-in reporter) PMID:24194600; 2 more
- Faf1 (Fas-associated factor 1): (TS28, RT-PCR); (TS28, RT-PCR) PMID:28630100; 3 more
- Mir193a: (TS21, RT-PCR) PMID:23946534
- Ints12: (TS28, knock-in reporter) PMID:24194600; (TS23, RNA in situ)
- Espn: (TS28, RT-PCR) PMID:25725066
- Ltbr: (TS28, RT-PCR)
- Tiprl (TIP41, TOR signalling pathway regulator-like (S. cerevisiae)): (TS28, knock-in reporter) PMID:24194600
- B230337E12Rik: (TS21, RT-PCR) PMID:22844512; (TS20, RT-PCR) PMID:22844512
- Zfp36: (TS28, RT-PCR)
- Sema5b: (TS23, RNA in situ)
- Bag1: (TS28, RT-PCR)
- Mtmr2: (TS28, knock-in reporter); (TS28, RT-PCR)
- Lhfpl4: (TS28, RT-PCR) PMID:26964900
- Birc3: (TS23, RNA in situ)
- Xpot: (TS28, knock-in reporter) PMID:24194600
- Oas1h: (TS27, RT-PCR) PMID:17567914; (TS26, RT-PCR) PMID:17567914; 1 more
- Kif1b: (TS23, RNA in situ); (TS28, knock-in reporter) PMID:24194600; 1 more
- Cbx1: (TS28, RT-PCR) PMID:7579889; (TS28, northern)
- Dmwd: (TS28, northern) PMID:7633444
- Sumo1: (TS28, knock-in reporter) PMID:24194600
- Mir193b: (TS21, RT-PCR) PMID:23946534
- Erc1: (TS28, knock-in reporter) PMID:24194600
- Sema4d: (TS28, knock-in reporter) PMID:24194600
- Psme1: (TS28, knock-in reporter) PMID:24194600
- Ncor1 (nuclear receptor co-repressor 1): (TS23, RNA in situ)
- Retreg3: (TS28, northern) PMID:19838196
- Nlk: (TS23, RNA in situ)
- Gria3 (glutamate receptor, ionotropic, AMPA3 (alpha 3)): (TS28, knock-in reporter)
- Cep126: (TS28, knock-in reporter) PMID:24194600
- Prdm5: (TS23, RNA in situ)
- Paics: (TS20, RNA in situ)
- Ddx6: (TS23, RT-PCR) PMID:38310234; (TS25, RT-PCR) PMID:38310234
- Oprl1: (TS28, RT-PCR)
- Cd79b: (TS28, RT-PCR)
- Hmgb1: (TS28, northern) PMID:8180479; (TS23, RNA in situ)
- Myc: (TS28, RT-PCR) PMID:24982181
- Nudt16: (TS28, northern) PMID:21070968
- Jun (Jun proto-oncogene, AP-1 transcription factor subunit): (TS28, RT-PCR)
- Emb: (TS28, RNase protection) PMID:1965893
- Abitram: (TS28, knock-in reporter) PMID:24194600
- 2310061I04Rik (RIKEN cDNA 2310061I04 gene): (TS28, RT-PCR) PMID:17431699
- Eif1b: (TS28, knock-in reporter) PMID:24194600
- Kidins220 (kinase D-interacting substrate 220): (TS28, RT-PCR) PMID:26083449
- Meg3: (TS22, RT-PCR) PMID:20168089; (TS21, RNA in situ)
- Bmp6: (TS20, RT-PCR) PMID:20969841; (TS28, northern) PMID:2734307
- Zfyve27: (TS23, RNA in situ)
- Esr1: (TS23, immunohistochemistry) PMID:1874174; (TS22, RNA in situ) PMID:10330493; 3 more
- Rad51: (TS28, northern) PMID:8602360
- Stard10: (TS28, knock-in reporter) PMID:24194600
- Vcl: (TS28, RT-PCR); (TS28, western) PMID:12133899
- Nlrp14: (TS20, RT-PCR) PMID:17567914; (TS28, RNA in situ) PMID:15590904; 7 more
- Zbtb40: (TS23, RNA in situ)
- 4930504B08Rik: (TS21, RT-PCR) PMID:22844512; (TS20, RT-PCR) PMID:22844512
- Sf3b1: (TS28, northern) PMID:11252167
- Emx2: (TS23, RT-PCR) PMID:35084365; (TS20, RT-PCR) PMID:15533830; 3 more
- Ddx4: (TS28, RT-PCR) PMID:18096721; (TS28, RT-PCR) PMID:25725066; 36 more
- Gtsf1: (TS25, RT-PCR) PMID:17919994; (TS21, RT-PCR) PMID:17919994; 15 more
- Dnaja1: (TS28, knock-in reporter) PMID:24194600
- Nle1: (TS28, RT-PCR) PMID:12383505
- Txnip: (TS28, knock-in reporter) PMID:24194600
- Ppbp: (TS23, RNA in situ)
- Adamts16: (TS22, RNA in situ) PMID:31748609; (TS20, RT-PCR) PMID:31748609
- Arhgap20: (TS27, RT-PCR) PMID:17567914
- Rad21 (RAD21 cohesin complex component): (TS28, RT-PCR)
- Nos1: (TS28, RT-PCR)
- Zfp105: (TS23, RNA in situ)
- Hus1: (TS28, northern) PMID:10395797
- Plin3: (TS23, RNA in situ)
- Zfp445: (TS23, RNA in situ)
- Adarb1: (TS28, RT-PCR) PMID:12466854
- Dhx30: (TS28, knock-in reporter) PMID:24194600
- D10Bwg1070e: (TS22, RNA in situ) PMID:11044607
- Arid2: (TS23, RNA in situ)
- Gab1: (TS28, western) PMID:30154213
- Kdelr1: (TS23, RNA in situ)
- Gspt2: (TS28, knock-in reporter) PMID:24194600
- Kbtbd3: (TS23, RNA in situ)
- Epb41l1: (TS28, knock-in reporter) PMID:24194600
- Ipp: (TS28, knock-in reporter) PMID:24194600
- Cnot1: (TS28, western) PMID:21741365
- Zic4 (zinc finger protein of the cerebellum 4): (TS23, RNA in situ)
- Tlk1: (TS28, knock-in reporter) PMID:24194600
- Pax9: (TS23, RNA in situ)
- Trdmt1: (TS28, knock-in reporter) PMID:24194600
- Leo1: (TS22, RNA in situ) PMID:11044607
- Hmg20b: (TS28, western) PMID:11207365
- Trim37: (TS23, RNA in situ)
- Slc9a6 (solute carrier family 9 (sodium/hydrogen exchanger), member 6): (TS28, knock-in reporter); (TS28, RT-PCR)
- B3galt2: (TS28, knock-in reporter); (TS28, RT-PCR)
- Brca2: (TS28, northern) PMID:9119389; (TS28, RT-PCR)
- Kat6a: (TS23, RNA in situ)
- Adrm1 (adhesion regulating molecule 1 26S proteasome ubiquitin receptor): (TS23, RNA in situ)
- Anxa11: (TS21, RNA in situ) PMID:16127703; (TS24, RNA in situ) PMID:16127703; 2 more
- Mnat1: (TS28, RT-PCR)
- C1ra: (TS28, knock-in reporter) PMID:24194600
- Dlk1: (TS22, RNA in situ) PMID:11044607; (TS23, RT-PCR) PMID:35084365
- Itga7: (TS28, RT-PCR)
- Grin2c: (TS23, RNA in situ); (TS28, RT-PCR)
- Foxn3: (TS28, RT-PCR) PMID:20691664
- Prkaca: (TS28, RT-PCR)
- Tmx2 (thioredoxin-related transmembrane protein 2): (TS28, knock-in reporter) PMID:24194600
- Cybb: (TS28, RT-PCR)
- Id2: (TS23, RNA in situ)
- Slc52a3 (solute carrier protein family 52, member 3): (TS28, RT-PCR) PMID:26976849
- Nlrp5: (TS25, RT-PCR) PMID:17567914; (TS27, RT-PCR) PMID:15590904; 9 more
- Tjp1: (TS28, RT-PCR)
- Zfp715: (TS23, RNA in situ)
- Efcab11: (TS28, knock-in reporter) PMID:24194600
- Abhd14a: (TS28, RT-PCR) PMID:14667578
- Adamts1: (TS28, RNA in situ) PMID:12049787; (TS28, RT-PCR) PMID:12466854
- Drp2: (TS28, RT-PCR)
- Rfx2: (TS23, RNA in situ)
- Ackr4: (TS28, RT-PCR)
- Maml3: (TS23, RNA in situ)
- Mbp: (TS28, RT-PCR) PMID:17431699
- Naip6: (TS23, RNA in situ)
- Lhfpl1 (lipoma HMGIC fusion partner-like 1): (TS28, RT-PCR) PMID:26964900
- Trip6: (TS23, RNA in situ)
- Fzd6: (TS28, knock-in reporter); (TS28, RT-PCR); 3 more
- Snapin: (TS28, knock-in reporter) PMID:24194600
- Med7: (TS23, RNA in situ)
- Kat6b (K(lysine) acetyltransferase 6B): (TS23, RNA in situ)
- Zbtb9: (TS23, RNA in situ)
- Rrp1b: (TS28, RT-PCR) PMID:12466854
- Gnb4 (guanine nucleotide binding protein (G protein), beta 4): (TS21, RNA in situ)
- Pgm3: (TS28, northern) PMID:12051830
- Adgrv1: (TS28, knock-in reporter) PMID:24194600
- Bmpr1a: (TS24, RT-PCR) PMID:21084449; (TS27, RT-PCR) PMID:21084449; 4 more
- Foxs1: (TS24, RT-PCR) PMID:18288644; (TS23, RNA in situ); 1 more
- Rgs5: (TS21, RNA in situ); (TS28, knock-in reporter); 1 more
- Ptgir: (TS28, RT-PCR)
- Aadac (arylacetamide deacetylase): (TS21, RNA in situ)
- Mir219a-2: (TS28, RT-PCR) PMID:17597072
- Cyb561d2: (TS28, knock-in reporter) PMID:24194600
- Katnal1: (TS28, RT-PCR) PMID:22654668
- Esyt3: (TS28, knock-in reporter) PMID:24194600
- Sprr3: (TS28, knock-in reporter) PMID:24194600
- Adgre5 (adhesion G protein-coupled receptor E5): (TS28, RT-PCR); (TS28, knock-in reporter)
- Med4: (TS23, RNA in situ)
- Fzd5: (TS27, RT-PCR) PMID:18351675; (TS28, RT-PCR) PMID:17532316; 1 more
- Gdf9: (TS28, RT-PCR) PMID:19505950; (TS27, RT-PCR) PMID:19014927; 2 more
- Magea10: (TS26, RT-PCR); (TS22, RT-PCR)
- Ptger2: (TS28, RT-PCR); (TS28, knock-in reporter) PMID:24194600
- Rpl28: (TS28, northern) PMID:7515017
- Pak1: (TS28, knock-in reporter) PMID:24194600
- Irs4: (TS21, RNA in situ); (TS21, RT-PCR) PMID:19864314
- Rida: (TS28, RT-PCR)
- Ikbkg: (TS23, RNA in situ)
- Exosc2: (TS28, RT-PCR) PMID:37940010
- Gsc: (TS28, RT-PCR) PMID:9598346; (TS23, RNA in situ)
- Egr2: (TS24, RT-PCR) PMID:35639639; (TS26, RT-PCR) PMID:35639639; 1 more
- Dio3: (TS22, RT-PCR) PMID:20168089
